Organism: Homo sapiens
Source: Harmonizome dataset GAD Gene-Disease Associations
Set type: disease
Association: gene-disease associations curated from genetic association studies
Measurement: genetic association by data aggregation from genome-wide association and other genetic association studies

Genes (11):
APOA1, ABCG5, ABCB4, APOE, ABCB11, ADRB3, APOBEC1, PPARG, APOC3, ABCG8, NR1H4

Gene list: biliary calculi; gallstones
disease cluster belonging to disease group metabolic (Genetic Association Database)
